Organism: Candida albicans SC5314
Source: Gene Ontology annotations
Aspect: biological process
Evidence codes: IBA biological aspect of ancestor

Genes annotated directly (1):
- IRE1 (bifunctional endoribonuclease/protein kinase): involved in, IBA

GO term: intrinsic apoptotic signaling pathway in response to endoplasmic reticulum stress
The series of molecular signals in which an intracellular signal is conveyed to trigger the apoptotic death of a cell. The pathway is induced in response to a stimulus indicating endoplasmic reticulum (ER) stress, and ends when the execution phase of apoptosis is triggered. ER stress usually results from the accumulation of unfolded or misfolded proteins in the ER lumen.
Identifier: GO:0070059
Synonyms: apoptosis in response to ER stress; apoptosis triggered by ER stress; endoplasmic reticulum stress-induced apoptosis; ER stress-induced apoptosis; intrinsic apoptotic signaling pathway induced by endoplasmic reticulum stress
Parent terms: is a response to endoplasmic reticulum stress; is a intrinsic apoptotic signaling pathway
